Compounds and their targets, DrugCentral
Organism: Cavia porcellus

acrivastine: Histamine H1 receptor (HRH1; pIC50 5.21; gpcr)
alfentanil: Mu-type opioid receptor (OPRM1; pIC50 7.82; gpcr)
alvimopan: Kappa-type opioid receptor (OPRK1; pKi 8.3; gpcr)
antazoline: Histamine H1 receptor (HRH1; pKd 7.14; gpcr)
arformoterol: Beta-2 adrenergic receptor (Adrb2; pEC50 9.9; gpcr)
aripiprazole: Histamine H1 receptor (HRH1; pKi 7; gpcr)
atenolol: Beta-1 adrenergic receptor (ADRB1; pKd 7.62; gpcr)
atenolol: Beta-2 adrenergic receptor (Adrb2; pKd 5.93; gpcr)
atropine: Muscarinic acetylcholine receptor (GPM3; pKd 8.99; gpcr)
atropine: Muscarinic acetylcholine receptor (GPM3; pKd 8.99; gpcr)
azimilide: Potassium voltage-gated channel subfamily H member 2 (KCNH2; pIC50 6.74; ion channel)
azimilide: Potassium voltage-gated channel subfamily KQT member 1 (KCNQ1; pIC50 6.62; ion channel)
betaxolol: Beta-1 adrenergic receptor (ADRB1; pKd 8.76; gpcr)
betaxolol: Beta-2 adrenergic receptor (Adrb2; pKd 6.98; gpcr)
bethanechol: Muscarinic acetylcholine receptor (GPM3; pKd 4.9; gpcr)
bethanechol: Muscarinic receptor 2 (GPM2; pEC50 6; gpcr)
bufylline: Adenosine A2a receptor (ADORA2A; pKi 4.89; gpcr)
bufylline: Adenosine receptor A1 (ADORA1; pKi 5.01; gpcr)
buprenorphine: Kappa-type opioid receptor (OPRK1; pKi 9.3; gpcr)
buprenorphine: Mu-type opioid receptor (OPRM1; pKi 9.4; gpcr)
caffeine: Adenosine A2a receptor (ADORA2A; pKi 4.1; gpcr)
caffeine: Adenosine receptor A1 (ADORA1; pKi 4; gpcr)
carbachol: Muscarinic acetylcholine receptor (GPM3; pKd 4.74; gpcr)
carvedilol: 5-hydroxytryptamine receptor 4 (HTR4; pKi 6.742; gpcr)
chlorphenamine: Histamine H1 receptor (HRH1; pIC50 8.06; gpcr)
chlorpromazine: Histamine H1 receptor (HRH1; pKi 7.3; gpcr)
choline theophyllinate: Adenosine A2a receptor (ADORA2A; pKi 4.89; gpcr)
choline theophyllinate: Adenosine receptor A1 (ADORA1; pKi 5.01; gpcr)
cimetidine: Histamine H2 receptor (HRH2; pKd 6.58; gpcr)
cinalukast: Cysteinyl leukotriene receptor 1 (CYSLTR1; pKi 8.19; gpcr)
cisapride: 5-hydroxytryptamine receptor 4 (HTR4; pKi 7.84; gpcr)
clebopride: 5-hydroxytryptamine receptor 4 (HTR4; pKi 6.98; gpcr)
clonidine: Beta-1 adrenergic receptor (ADRB1; pKd 4.4; gpcr)
clotrimazole: Cysteinyl leukotriene receptor 1 (CYSLTR1; pKi 4.78; gpcr)
clozapine: Histamine H1 receptor (HRH1; pKi 8.42; gpcr)
cyproheptadine: Histamine H1 receptor (HRH1; pKd 9; gpcr)
dextromethorphan: Sigma non-opioid intracellular receptor 1 (SIGMAR1; pIC50 7.82; membrane other)
diethylstilbestrol: Cysteinyl leukotriene receptor 1 (CYSLTR1; pKi 5.052; gpcr)
dihydroergocristine: 5-hydroxytryptamine receptor 4 (HTR4; pKi 6.087; gpcr)
dihydroergotamine: 5-hydroxytryptamine receptor 4 (HTR4; pKi 6.804; gpcr)
